Organism: Homo sapiens
Source: Harmonizome dataset GeneRIF Biological Term Annotations
Set type: biological term
Association: gene-biological term associations from literature-supported statements describing functions of genes
Measurement: association by literature curation

Genes (933):
DUOX2, CDH1, PTGES, TXNRD1, CHEK2, TPO, TGFBR2, PRKCB, IL15, IVL, SLC22A1, C3, PPP3CB, STEAP4, PLAU, ITGB1, TXNRD2, SOCS3, BRAF, GNRH1, SRC, HOXA9, AS3MT, ENTPD5, CGA,
THPO, SIRT2, CLCA1, MIR375, GBA1, HAMP, DAB2, GRIN1, SLC18A2, VSX2, BAK1, GATA6, CHST4, WNT1, HBA1, SBDS, OTUB1, RAN, UBE3A, FGFR1, ID1, IRF3, BIRC5, IFNG, RBPJ,
BCL2, CSNK2A2, GPR119, ATAD3A, GSTP1, CRP, PPP1R12A, CD28, TTC7B, MYOC, TRPC3, STAT5A, GATA3, CXCR4, PRELP, CYP21A2, ESRRA, HECA, LCN2, CDH17, GHR, PYY, BAIAP2, GSK3B, TFDP1,
STX7, CRB2, CD4, ABCA1, ITGB2, ACE, AIFM1, IFNGR2, CDH5, CXCR2, MMP9, CCN3, RFX6, CETP, ANXA6, EZR, NKX2-1, SLC2A3, PCBP2, IGF1R, ERG, SH3TC2, HSPB8, E2F1, PRKDC,
TRA2B, F3, CTSS, IFNA2, SLC25A5, F2R, CATSPER1, FOXO3, WFS1, PRKACB, MN1, GRB7, ERCC4, WIF1, HMGA2, ACADM, TAOK1, ICAM1, NLRP3, NME2, P2RY12, SGK1, CHEK1, DNMT3L, CASP9,
SCIMP, HNF1A, CDKN1A, GNRHR, SLC23A1, CEBPA, TNFSF4, EPO, PIN1, LEPR, GJA1, TFAM, ACTA1, MC4R, ABCC11, PARP1, EPCAM, TWIST1, REG1B, MAPT, HAX1, IFNAR2, CA12, LGALS1, CDK5,
GNL3, UBE2T, SIRPA, SOD2, TNFRSF8, PCNA, CBX1, SPAG9, EPM2A, NUCLEOLIN, FLT3, CCN1, FFAR2, ASL, NSD1, NPC1, PTPN11, SHH, IFNAR1, GPI, APOC3, MAVS, MVP, OGG1, ABCA7,
IGFBP3, CD209, CFL1, CASP8, UGT1A1, KLF2, CAV1, STK11, IFNA1, BRD4, JADE1, PI3, AKT1, SYCN, EWSR1, RARRES2, ENG, PADI4, YWHAZ, H19, ABCG8, GZMB, RETN, ANXA5, TMPRSS11D,
HMGN1, CAPN3, IL18, SOX2, AGT, FOXA2, ASGR1, LIN28A, NOD2, HNF4A, ADAM10, NGB, VKORC1, HLA-C, NCS1, RTTN, BID, HSPB1, IKBKG, APOA1, CD44, REST, ONECUT1, MSH2, YWHAQ,
IQGAP1, IL34, RBL2, TLR4, IDUA, MIR193A, MAS1, KITLG, WWC1, PDGFRA, PAXIP1, BRWD3, MIR137, SLC34A1, TMPRSS2, ALDH1A1, PON1, SHOX2, TXNRD3, CXADR, MIR146A, SCRIB, DRD4, PARK12, NR1H3,
HSPA8, SPEG, TNFRSF25, MT-ND4, PDE4A, AMELX, MME, S100B, SLC22A11, NME5, MYBBP1A, LMAN1, IL10, PLG, RRP9, SRPK1, TNFRSF1A, CYP3A4, MYBPC3, ITGAM, RPS19, EZH2, LRP1, ZNF385A, CDA,
ECT2, HFE, PTPRJ, HCRT, MLH1, MYH9, ACADS, MIR202, PACRG, PHOX2B, DNAJA1, DNMT3A, PLN, MTOR, SLC6A2, PTK6, CNP, CREM, ABCB4, TNF, NR3C2, CD14, ROBO4, FFAR4, TNFSF12,
MIR124-1, FSHR, RAB14, TSC2, KCNQ3, MAPK1, CBFB, CD68, WASF2, HEXB, FANCI, IL5RA, ZCRB1, SDC4, UCP2, CREB1, SP4, TGFA, BRCA1, C9orf72, SATB1, AVP, NACC1, RAB4A, AGER,
COMT, MCL1, CYP4F2, CUL4A, MUC1, MAOA, LAPTM4B, UGT2B17, ORAI1, VHL, SGCB, ADAM9, CSF2, STIM1, ATXN3, MMP3, SLC23A2, SLC2A2, NME1, LRRK2, INPP5D, INS, GSTM1, FLVCR1, ATIC,
SELENOS, PLAT, SHOC2, TGFB1, HDAC1, HR, ATAD3C, APLP2, CYBB, COTL1, PHEX, LTA, GPC3, TGFBR3, ZNF148, XRCC1, LRPPRC, MALT1, APOE, FMR1, FADD, RPS6KA5, LMO2, CDC42, GFER,
IL7R, PAGE5, PRKCI, HDAC2, ESR2, SYK, CEP131, MIR938, MMP12, NFKB1, HOXA10, TARDBP, TNFSF10, MAP3K5, TAF1D, UBE2C, FCGR2B, MX2, CD5L, TGFB3, MC1R, SLC2A1, MYCN, CIP2A, POMC,
MCPH1, CDX2, RELA, ATR, FAS, IL13RA2, FGFR3, TIMP1, NOS2, FAT1, RACK1, ADRB2, GLO1, RTN4, KHDRBS1, GABRB3, CYP2C9, TPX2, CTBP2, ZEB2, BDNF, FBXO7, AURKB, ADAMTS14, DUSP1,
POU5F1, AR, SERPINA10, CYP11B2, BBC3, LHCGR, ROR2, SERPINB2, SYVN1, CFH, KIF18B, PCGF2, ATM, KLF1, SIRT6, CCL20, TGM2, P2RY1, PTPRZ1, EGF, APC, ESM1, CDH2, FCER1A, SSTR5,
NELFB, CD36, TEC, MITF, AIPL1, CYP19A1, SLC5A5, NPPB, PPP2R2B, ITPR1, PTMA, SUPT20H, HTR1A, ROCK1, CHRM2, RNF115, S1PR1, LPIN1, HNRNPA2B1, RUNX3, PIK3CA, CHGA, KCNH2, FABP1, TMSB4X,
WASL, KIT, MIR106B, OPRM1, ARG1, ARRB1, KRAS, CREBBP, DMPK, ROBO1, RPL19, HLA-DQB1, BCL2L1, NQO1, BTG3, CDK5R1, ST14, EEA1, DAZL, RAB8A, PTPN1, EIF4G1, PPIA, YY1, RASAL1,
MBL2, UFD1, MAPK8, BACE1, RBP4, CYP2B6, APEX1, TRPC1, JAG1, NUF2, MT-ND6, KCNQ2, TNK1, COL4A2, FOXL2, S100A12, PPP3CA, RMDN3, CACNA1F, GNE, ADAMTS13, PDCD4, FFAR1, PDIA3, MIR100,
SNCA, CUX1, BRCA2, ZNF146, SGCD, RPS9, CDKN2B, ILK, CST3, RCC1, TLX3, TG, MAPK14, PF4, VDR, MOG, SPINK5, CTLA4, DAPK1, SPTBN1, APOA4, ADIPOR1, VEGFA, CYP1B1, GRN,
L1CAM, GDNF, POU2F2, NTN1, MECP2, PPARD, EPOR, OPN1MW, HIF1A, GDF5, RIGI, AQP5, DYNLT1, ANK1, XBP1, GH1, ADIPOQ, CDKN2A, ESR1, TNFSF13B, TRPV6, IL17A, MRC1, MIR502, SLC38A2,
GABRA2, MIR145, SLC29A1, COL14A1, HSPA1A, OPTN, TLR3, IGFBP2, RAB11FIP5, GLIS1, CDK4, STAT5B, CX3CL1, ROCK2, SERPINB13, MDM2, TSC1, LGR5, FLT1, IL11, CHI3L1, MIR548C, IL2RA, F10, PLXND1,
CD79A, IL1B, PIK3CG, MSR1, AKT2, MGRN1, WNT5A, APOA5, CNKSR1, IL4, MMP11, TNC, LGALS9, DKK1, HPSE, PPARG, SDC1, GDF15, PHB1, RHOA, RBBP8, MIR18A, APP, CRTC2, FHIT,
IGFBP5, NOX4, SNORD3A, HMMR, CELF2, CD55, SORL1, TGM1, CTNNBL1, LIPC, ID2, MTHFR, RFTN1, CD83, CLDN1, TTK, TNFRSF1B, DUOX1, CR1, BIRC3, TP63, CFL2, SFTPD, RCAN1, PDPN,
DIABLO, RAB11A, POLA1, CCR5, ALCAM, PI4KA, SLC39A14, TXNIP, SP3, PRKAR2A, ANP32B, IFIH1, MIR365A, CDKN1B, KEAP1, SLC4A2, OLIG2, FLOT1, ETV5, EIF4EBP1, CPB2, PRKN, ERCC1, AHR, HRAS,
CALM3, AKR1D1, CLEC16A, NT5E, PARK7, SOD1, TFRC, AICDA, FOSL1, JUN, CA9, BAG1, SPG7, ABCG5, UCN3, IFNB1, SERPINF1, KRTAP3-4P, XPC, NCSTN, GNAT2, BIK, SEMA3E, SSRP1, MT-ND1,
PTPA, INSR, PTK2B, SEMA3C, APOB, OPRPN, SHBG, RET, PLA2G7, HSD17B2, BAX, SIRT1, HLA-A, MMP14, SLC6A1, TNFRSF12A, IL17RD, HSPB6, PCSK9, PTPN13, CASP3, DBNDD1, SMN2, CEP290, JMJD6,
DISC1, CCL3, CUL4B, HDAC6, SLC6A4, MAPK15, CD40LG, EPHA10, MIR21, GC, B2M, CHRNA7, CENPF, CNR2, DEK, SERPINA5, SLC5A1, TPH2, RUNX1T1, DKK3, CYP2D6, ANKH, BMP2, RAD54L, PDGFA,
DRAM1, ATAD3B, SPCS1, IL17F, PTN, PTEN, PPP1R1A, DUSP3, S100A9, CDKN2D, APOBEC3G, IL3RA, FBXO32, MMP19, NPAS3, H2AX, TMPRSS4, TXNDC17, CEACAM6, SERPINB9, MIR135A1, DENND6A, CTNNB1, EIF5A, TOP2A,
STAM2, PROP1, SRPK2, TP53, SFRP5, KCNN2, XRCC3, SAMSN1, HBEGF, SLC6A3, PROCR, KRT9, CYP4V2, MUC5AC, NOS1, IL6, YBX1, CDC16, LPL, HLA-DMA, LHPP, CNR1, SMAD5, ARID3A, EDN1,
PLAUR, ARTN, FANCA, PTPN22, CCN2, NR0B2, IL15RA, GJB2, AHRR, YWHAG, PLXDC1, TGFB2, HGF, NR4A1, PER2, ABCB1, COL4A5, SLC15A2, CD163, PTK2, PRIMA1, SMR3A, JAK2, PGR, SLC30A1,
SH2B3, SP1, OCIAD2, ADAM17, MMP1, RUNX1, SPTLC1, ATP7B, MIF, LGALS3, CELF1, GPX2, HAVCR2, KMT5A, EGFR, HSF1, AQP4, BSG, SPI1, ANGPTL8, ACE2, SMN1, SKP2, ALK, AURKC,
MYC, CHFR, F2RL1, PEG10, ABCA4, MIR210, STAT1, PARD3, LIG1, HSD3B1, SET, VPS13B, ASB2, RASSF1, LPAR1, GHRL, FLNA, HTR2C, F7, MUC6, LDHB, THEM4, HEXA, MAPK3, MIR371A,
MIR148A, DNM1, ATF2, SELENBP1, AGTR2, CDHR5, PAX5, PARG, AURKA, SF3B1, MSTN, CCNB1, IDH1, HDAC8, PDCD1, TF, TBXT, F8, CYP11A1, NPM1, CA2, SAG, SLC34A3, NOS3, APOD,
SMURF1, SERPINE1, MMP2, LEP, CCL2, VWF, HTT, ZNF154, TGFBI, GLA, DCK, NEDD4L, OPN1LW, LACRT, BCL2L11, AVPR2, PPARGC1A, STAT3, MTA1, FSTL1, CSPG4, FGFR2, AMH, TERT, SRSF3,
BACE2, NFE2L2, CCND1, TGM3, TLR2, ABCC1, PTGS2, FGB

Set: therefore
